Kinase: TYK2 (tyrosine kinase 2)
Species: Homo sapiens
Database: KEA3, ARCHS4.coexp library
Content: genes co-expressed with the kinase across public RNA-seq samples

Co-expressed genes (300):
WIPF1, ARHGEF1, PPP1R12C, USF2, RARA, PARVG, SRRM2, UNC93B1, RNF166, CLASRP, JAML, HDAC10, ISY1-RAB43, DOCK8, ZBTB7B, FAM193B, CTDSP1, ARHGAP45, NOP53, SAP25, FPR2, SH3BP5L, SBF1, CAPN15, STK11,
NCF4, ATXN2L, OSCAR, STK40, HK3, CTSS, LFNG, NRROS, WDTC1, IL17RA, KLF13, XAB2, RNF44, TLE5, ZYX, FGR, HLA-B, ADCY7, DPEP2, TEPSIN, MINK1, ZNF865, MED15, RXRA, EML3,
KMT2B, ENGASE, UNC13D, FMNL1, ZDHHC18, FRAT1, ADGRE3, ZNF316, DYSF, SYMPK, GNB2, CARMIL2, MSN, HDAC7, MYO9B, MYO1G, DOK3, TBC1D10C, THEMIS2, RASSF2, LRRC25, LSP1, FCN1, SF1, ITGAX,
ARHGAP27, CLCN7, XPO6, STK10, PNPLA6, INPP5D, GPSM3, EVI2B, CYTH1, ADGRE5, SLC12A9, REXO1, NBEAL2, MAP3K11, ARHGEF2, IL4R, APOBR, CD37, UPF1, ARHGEF18, VASP, LIMD2, SBNO2, PGGHG, FUT7,
CSK, MNDA, GMIP, FPR1, GRK6, SMAP2, RGS19, NCF2, PTPN6, ADGRG3, MMP25, ITGAL, RPS6KA1, LENG8, ATXN7L3, P2RY13, SLC38A10, RAVER1, ITGB2, SASH3, S1PR4, KCNAB2, MYO15B, ANKRD13D, LMF2,
AP5B1, LDB1, TGFB1, EVL, SLC6A6, CSF2RB, SECTM1, CYBA, GAK, TMEM259, SPI1, GIGYF1, STXBP2, ABHD17A, SHKBP1, PIK3CD, TNFRSF14, EFHD2, TCIRG1, TRIM25, ARAP1, PITPNM1, RAB35, MAN2B1, ARRB2,
MYO1F, PSD4, GLT1D1, ARHGAP30, LILRB2, ACAP1, MKNK2, LILRB3, FES, IMPDH1, CXCR1, HLA-A, ABTB1, PPP1R9B, MBOAT7, ELF4, MARK2, TRABD, ARHGAP9, NLRC5, FAM157A, MLLT6, HLA-C, RIN3, PPP6R1,
ADAM8, NDOR1, RAB43, STAT6, PBX2, PPP1R18, ATP2A3, DENND1C, CFP, LYN, ATG16L2, MICAL1, MAP3K3, LRCH4, PRKD2, TNFRSF10C, ALOX5, CYTH4, ATP13A1, U2AF2, GNAI2, HLA-E, DENND4B, EHBP1L1, FGD3,
TNK2, INO80E, NFKB2, PARP10, DHX34, FRAT2, PLEKHO2, PACS1, DCAF15, CORO7, TFEB, MOGS, FAM53B, KLF2, OGFR, DOCK2, SEPTIN9, PCNX3, RASGRP4, RAC2, ANXA11, RELT, SH3BP1, PLCB2, IL6R,
LRP10, CXCR2, GRK2, CARD11, CCDC88B, PPM1F, SIRPB1, SIRPB2, LCP1, DNM2, LAPTM5, DGKZ, RAPGEF1, CEACAM3, LILRA2, RGS14, VNN2, FBRS, PXN, AKNA, STAT5B, ANAPC2, ABCA7, FLOT2, SH3BP2,
CSF3R, PREX1, TMC8, FCGR3B, SIGLEC5, CORO1A, SIPA1, ICAM3, SYK, TLN1, WDR81, CSNK1G2, NFAM1, ZSWIM8, SNRNP70, PTK2B, TYMP, RASAL3, LGALS9, ARHGAP4, TAP2, NCF1B, NCF1, TMC6, SUN2,
COTL1, HCLS1, ZMIZ2, R3HDM4, INPPL1, WAS, TLR8, PRKCD, RASGRP2, NADK, HCK, TNFRSF1B, PKN1, FAM78A, NCF1C, RHOG, TXNIP, MOB3A, MED25, LILRA1, AKAP17A, PTAFR, DENND3, MCL1, MAN2C1
